GO term: dephospho-CoA kinase activity
Species: Candida parapsilosis CDC317
Database: Gene Ontology annotations
Description: Catalysis of the reaction: 3'-dephospho-CoA + ATP = ADP + CoA + 2 H+.
Identifier: GO:0004140
Parent terms: is a kinase activity; is a phosphotransferase activity, alcohol group as acceptor
Aspect: molecular function
Evidence codes: IEA electronic annotation

Genes annotated directly (1):
- CPAR2_502760 (putative dephospho-CoA kinase): enables, IEA
